Set: Inh L5-6 Sst C4Orf26 (id:330)
Species: Homo sapiens
Database: Enrichr library HuBMAP ASCT plus B augmented w RNAseq Coexpression
Set type: marker genes of a cell type
Resource: https://hubmapconsortium.github.io/ccf-asct-reporter/

Genes (101):
ADAM33, ADAMTS5, AEBP1, ANGPTL2, ANK2, ARMCX2, ATP1A2, BGN, BOC, C11orf87, C1QTNF5, CACNA1C, CADM3, CD248, CDH11, CDO1, CDR1, CHRDL1, CLIP3, COL11A1, COL14A1, COL1A2, COL3A1, CRYAB, CXCL12,
DAAM2, DACT1, DCN, DKK3, DOK5, EFS, ELN, FBLN2, FGF7, FIBIN, FMOD, FNDC1, FRZB, GALNT15, GAP43, GDF10, GJA1, GRIA3, HEPH, HSPB2, ID4, IGFBP5, ISLR, JAM2, LAMA2,
LDB2, LMOD1, LRCH2, MAP6, MEDAG, MFAP4, MRGPRF, MXRA5, NACAD, NAP1L3, NFASC, NTM, NTRK2, OPCML, PABPC5, PAMR1, PCDH18, PDGFRA, PDGFRB, PDZRN3, PENK, PLPPR4, PODN, POSTN, PRRX1,
PTN, RASL12, RCAN2, RUNX1T1, SEMA5A, SEMA6D, SERP2, SFRP2, SGCD, SGIP1, SLC22A17, SLIT3, SPARCL1, SPON1, STMN2, SULF1, SYNDIG1, TCEAL7, THBS2, THY1, TMEM132C, TMEM35A, TMEM47, TRO, VSTM4,
ZNF423
